CALR (Homo sapiens): relations recorded in curated interaction databases

CALR interacts with AARSD1 (BioGRID) [PMID 22863883]; ABCC6 (BioGRID) [PMID 29704455]; ACP3 (BioGRID) [PMID 28675297]; ACP5 (BioGRID) [PMID 27432908]; ACTC1 (BioGRID) [PMID 30890647]; ACTR2 (BioGRID) [PMID 22863883]; AGO2 (BioGRID) [PMID 35831314]; AGR2 (BioGRID) [PMID 30575818]; AHCY (IntAct) [PMID 28877994]; AKAP1 (BioGRID) [PMID 34079125]; ALDOA (BioGRID) [PMID 24981860]; ANP32B (BioGRID) [PMID 22863883, 24981860]; ANXA5 (BioGRID) [PMID 24981860]; APOB (BioGRID/HPRD) [PMID 9694898, 10513896]; APP (IntAct/BioGRID/HPRD) [PMID 11378243, 15896298, 25241761, 32814053]; AR (BioGRID/HPRD) [PMID 8107809, 19150386]; ARHGAP39 (BioGRID) [PMID 32203420]; ARHGEF28 (IntAct) [PMID 32814053]; ARPC1A (BioGRID) [PMID 22863883]; ARPC1B (BioGRID) [PMID 22863883]; ARPC3 (BioGRID) [PMID 22863883]; ARPC5 (BioGRID) [PMID 22863883]; ARSA (BioGRID) [PMID 33961781]; ASPH (BioGRID) [PMID 31536960]; ASPM (IntAct/BioGRID) [PMID 30021884].
CALR interacts with ATF2 (IntAct/BioGRID) [PMID 22304920]; ATP5F1B (BioGRID) [PMID 26344197]; ATP5F1C (BioGRID) [PMID 31536960]; ATP5IF1 (BioGRID) [PMID 24981860]; ATXN2 (BioGRID) [PMID 35831314]; AXL (IntAct/BioGRID) [PMID 35384245]; AZU1 (BioGRID) [PMID 33961781]; B2M (IntAct/BioGRID/HPRD) [PMID 9545232, 25241761]; BACE1 (IntAct) [PMID 20354142]; BAG1 (BioGRID) [PMID 34428256]; BAP1 (BioGRID) [PMID 35446349]; BASP1 (BioGRID) [PMID 24981860]; BCAP31 (BioGRID) [PMID 34079125]; BCAR1 (IntAct) [PMID 28007913]; BCL2 (IntAct) [PMID 21139567]; BDP1 (IntAct/BioGRID) [PMID 30021884]; BECN1 (IntAct) [PMID 21139567]; BIRC3 (BioGRID) [PMID 30948266]; BMI1 (IntAct) [PMID 34316702]; BMP1 (BioGRID) [PMID 33961781]; BMP4 (IntAct/BioGRID) [PMID 28514442, 33961781]; C11orf65 (IntAct) [PMID 32814053]; C1orf216 (IntAct) [PMID 32814053]; C6orf58 (IntAct) [PMID 32814053]; CA9 (BioGRID) [PMID 28692057].
CALR interacts with CALCOCO2 (BioGRID) [PMID 33545068]; CALM1 (BioGRID) [PMID 24981860]; CALM2 (BioGRID) [PMID 24981860]; CALM3 (BioGRID) [PMID 24981860]; CALR3 (BioGRID) [PMID 31056421, 34079125]; CALU (BioGRID) [PMID 26344197, 34079125]; CAMTA2 (IntAct) [PMID 32814053]; CANX (BioGRID/HPRD) [PMID 9545232, 10436013, 12239218, 31536960, 35271311]; CCNF (BioGRID) [PMID 33729478]; CD1D (BioGRID/HPRD) [PMID 12239218]; CD274 (BioGRID) [PMID 32941674]; CD40 (IntAct/BioGRID) [PMID 17353931]; CD8A (IntAct/BioGRID) [PMID 29997244]; CDC25A (IntAct/BioGRID) [PMID 28330616]; CDC73 (BioGRID) [PMID 27462432]; CDK2 (BioGRID) [PMID 21319273]; CEP78 (BioGRID) [PMID 24981860]; CERT1 (BioGRID) [PMID 35831314]; CFB (BioGRID) [PMID 33961781]; CFTR (IntAct/BioGRID) [PMID 26618866]; CHI3L1 (IntAct/BioGRID) [PMID 28514442]; CHMP4C (BioGRID) [PMID 31586073]; CIT (BioGRID) [PMID 31586073]; CKB (BioGRID) [PMID 24981860]; CLEC4D (BioGRID) [PMID 34709727].
CALR interacts with CLEC4E (BioGRID) [PMID 34709727]; CLN5 (BioGRID) [PMID 23464991]; CNOT3 (IntAct) [PMID 32814053]; CNTRL (IntAct/BioGRID) [PMID 26638075]; COL1A1 (IntAct) [PMID 26848503]; COLEC10 (HPRD) [PMID 16236267]; COPA (BioGRID) [PMID 35271311, 35831314]; COX4I1 (BioGRID) [PMID 31536960, 34079125]; COX6C (BioGRID) [PMID 31536960]; COX7C (BioGRID) [PMID 31536960]; CRELD2 (IntAct) [PMID 32814053]; CTSB (BioGRID) [PMID 34709727]; CTSL (BioGRID) [PMID 34709727]; CTSS (BioGRID) [PMID 34709727]; CTTN (IntAct) [PMID 28877994]; CUL3 (BioGRID) [PMID 35563538]; CUL7 (BioGRID) [PMID 24711643]; CYC1 (BioGRID) [PMID 31536960]; DCAF8 (BioGRID) [PMID 35831314]; DDX39B (BioGRID) [PMID 24981860]; DNAJB11 (BioGRID) [PMID 33957083]; DNAJB12 (BioGRID) [PMID 33957083]; DNAJB9 (BioGRID) [PMID 33957083]; DNAJC10 (BioGRID) [PMID 33957083]; DNAJC3 (BioGRID) [PMID 33957083].
CALR interacts with DNAJC30 (BioGRID) [PMID 33957083]; DNASE1L1 (IntAct) [PMID 32814053]; DPP4 (BioGRID) [PMID 34709727]; DRC7 (IntAct) [PMID 32814053]; DRG1 (BioGRID) [PMID 35831314]; DUSP13A (BioGRID) [PMID 27432908]; DUSP13B (BioGRID) [PMID 27432908]; E2F4 (BioGRID) [PMID 35253629]; ECPAS (BioGRID) [PMID 35831314]; EDEM1 (BioGRID) [PMID 32423001]; EDEM3 (BioGRID) [PMID 28366632]; EEF2 (BioGRID) [PMID 26344197]; EEF2K (BioGRID) [PMID 22863883]; EFEMP1 (BioGRID) [PMID 27777122]; EGFL8 (IntAct) [PMID 32814053]; EGFR (BioGRID) [PMID 24797263]; EIF1B (IntAct) [PMID 17353931]; EIF3J (BioGRID) [PMID 35831314]; EIF3L (BioGRID) [PMID 35831314]; EIF4G1 (BioGRID) [PMID 35831314]; EIF5 (BioGRID) [PMID 35831314]; ELAVL1 (BioGRID) [PMID 19322201]; ELF3 (IntAct/BioGRID) [PMID 17353931]; EMC1 (BioGRID) [PMID 27342126]; EMC2 (BioGRID) [PMID 27342126].
CALR interacts with EMC4 (BioGRID) [PMID 27342126]; ENO1 (BioGRID) [PMID 26344197]; ENO2 (BioGRID) [PMID 26344197]; ENO3 (BioGRID) [PMID 26344197]; EP300 (BioGRID) [PMID 33742100]; EPB41 (IntAct/BioGRID) [PMID 17353931]; EPCAM (IntAct) [PMID 32814053]; EPHA10 (IntAct/BioGRID) [PMID 35384245]; ERP29 (IntAct/BioGRID) [PMID 30021884]; ESF1 (BioGRID) [PMID 35831314]; EVA1B (IntAct) [PMID 32814053]; EWSR1 (BioGRID) [PMID 24999758]; EYA2 (IntAct/BioGRID) [PMID 28330616]; EZH2 (BioGRID) [PMID 36517590]; EZR (BioGRID) [PMID 26344197]; F5 (BioGRID/HPRD) [PMID 9525969]; F8 (IntAct/BioGRID/HPRD) [PMID 9525969, 25241761]; FAHD2A (IntAct) [PMID 32814053]; FAM20C (BioGRID) [PMID 32149426]; FBN1 (HPRD) [PMID 10547375]; FGB (DIP/BioGRID) [PMID 7592883]; FKBP3 (BioGRID) [PMID 24981860]; FLII (BioGRID) [PMID 35831314]; FLRT3 (IntAct/BioGRID) [PMID 30021884]; FLT4 (IntAct/BioGRID) [PMID 35384245].
CALR interacts with FUT2 (IntAct) [PMID 32814053]; GABARAP (IntAct) [PMID 19154346, 20562859]; GABARAPL1 (IntAct) [PMID 20562859]; GABARAPL2 (IntAct) [PMID 20562859]; GANAB (BioGRID) [PMID 22939629]; GATA4 (BioGRID) [PMID 35182466]; GDF3 (BioGRID) [PMID 33961781]; GGH (BioGRID) [PMID 33961781]; GJA5 (IntAct) [PMID 32814053]; GNAO1 (IntAct) [PMID 32814053]; GOT2 (BioGRID) [PMID 24981860]; GPHN (BioGRID) [PMID 8666824]; GRK5 (BioGRID) [PMID 22952844]; GSC2 (IntAct/BioGRID) [PMID 32296183]; H2AX (IntAct/BioGRID) [PMID 16522924, 20000738, 35831314]; H2BC14 (BioGRID) [PMID 35831314]; H3C1 (BioGRID) [PMID 36089195]; H3C10 (BioGRID) [PMID 36089195]; H3C11 (BioGRID) [PMID 36089195]; H3C12 (BioGRID) [PMID 36089195]; H3C2 (BioGRID) [PMID 36089195]; H3C3 (BioGRID) [PMID 36089195]; H3C4 (BioGRID) [PMID 36089195]; H3C6 (BioGRID) [PMID 36089195]; H3C7 (BioGRID) [PMID 36089195].
CALR interacts with H3C8 (BioGRID) [PMID 36089195]; H4C1 (BioGRID) [PMID 35831314]; H4C11 (BioGRID) [PMID 35831314]; H4C12 (BioGRID) [PMID 35831314]; H4C13 (BioGRID) [PMID 35831314]; H4C14 (BioGRID) [PMID 35831314]; H4C15 (BioGRID) [PMID 35831314]; H4C16 (BioGRID) [PMID 35831314]; H4C2 (BioGRID) [PMID 35831314]; H4C3 (BioGRID) [PMID 35831314]; H4C4 (BioGRID) [PMID 35831314]; H4C5 (BioGRID) [PMID 35831314]; H4C6 (BioGRID) [PMID 35831314]; H4C8 (BioGRID) [PMID 35831314]; H4C9 (BioGRID) [PMID 35831314]; HADHA (BioGRID) [PMID 31536960]; HADHB (BioGRID) [PMID 31536960]; HECTD2 (IntAct/BioGRID) [PMID 30021884]; HLA-A (BIND/BioGRID/HPRD) [PMID 10508608, 15383281, 17055437, 36136978]; HLA-B (BioGRID/HPRD) [PMID 10508608, 11823531]; HLA-DRB3 (IntAct) [PMID 32814053]; HLA-E (DIP/BioGRID/HPRD) [PMID 9427624, 9545232, 15383281]; HLA-F (HPRD) [PMID 9545232]; HLA-G (HPRD) [PMID 9545232]; HMGN1 (BioGRID) [PMID 24981860].
CALR interacts with HNRNPA1 (BioGRID) [PMID 24981860]; HNRNPR (BioGRID) [PMID 35831314]; HNRNPU (BioGRID) [PMID 26344197]; HRAS (IntAct/BioGRID) [PMID 30194290]; HSD3B1 (IntAct) [PMID 32814053]; HSP90AB1 (BioGRID) [PMID 26344197]; HSP90B1 (BioGRID) [PMID 22939629, 24981860, 26344197, 31536960]; HSPA13 (BioGRID) [PMID 33957083]; HSPA5 (BioGRID) [PMID 33957083, 35831314]; HSPA9 (IntAct) [PMID 21139567]; HSPB1 (IntAct/BioGRID) [PMID 25277244]; HSPE1 (BioGRID) [PMID 24981860]; HUWE1 (IntAct/BioGRID) [PMID 25147182, 32814053, 35831314]; HYPK (BioGRID) [PMID 23272104]; IDH1 (IntAct) [PMID 32814053]; IDS (BioGRID) [PMID 33961781]; IFITM1 (BioGRID) [PMID 34709727]; IFITM3 (BioGRID) [PMID 34709727]; IL17B (BioGRID) [PMID 33961781]; IL25 (BioGRID) [PMID 33961781]; IMMP2L (IntAct/BioGRID) [PMID 31617661]; IMMT (BioGRID) [PMID 31536960]; INAVA (IntAct/BioGRID) [PMID 29420262]; INHA (IntAct/BioGRID) [PMID 26186194, 28514442, 33961781]; IQCN (IntAct) [PMID 32814053].
CALR interacts with ISY1 (IntAct) [PMID 32814053]; ITGA2B (HPRD) [PMID 14985176]; ITGA3 (BioGRID/HPRD) [PMID 8006073]; JAG1 (IntAct) [PMID 22487239]; JUN (IntAct) [PMID 25609649]; KCNH2 (BioGRID) [PMID 22242185]; KCNK3 (IntAct) [PMID 36012204]; KCNMB2 (BioGRID) [PMID 8666824]; KLK2 (BioGRID) [PMID 12047747]; KLKB1 (BioGRID) [PMID 10508608]; KLRC1 (IntAct) [PMID 32814053]; KMT2C (IntAct/BioGRID) [PMID 30021884]; KRT17 (BioGRID) [PMID 22939629]; KSR1 (IntAct) [PMID 22752157]; LARP1 (BioGRID) [PMID 35831314]; LARP4 (BioGRID) [PMID 35831314]; LETM1 (IntAct/BioGRID) [PMID 30021884]; LGALS1 (IntAct) [PMID 32814053]; LGALS8 (IntAct) [PMID 32814053]; LGR4 (BioGRID) [PMID 24639526]; LMNA (BioGRID) [PMID 35271311]; LMTK3 (IntAct/BioGRID) [PMID 35384245]; LOXL2 (BioGRID) [PMID 31409639]; LPL (BioGRID/HPRD) [PMID 12740382]; LPP (BioGRID) [PMID 22863883].
CALR interacts with LRIF1 (IntAct/BioGRID) [PMID 21900206]; LRP1 (BioGRID/HPRD) [PMID 14980518]; LRRC59 (BioGRID) [PMID 34079125]; LRRK2 (IntAct/BioGRID) [PMID 31046837]; LY86 (BioGRID) [PMID 33961781]; MAGEA2 (IntAct) [PMID 32814053]; MAGEA2B (IntAct) [PMID 32814053]; MAMDC4 (BioGRID) [PMID 33961781]; MAP2K1 (IntAct) [PMID 22752157]; MAP2K2 (IntAct/BioGRID) [PMID 32707033]; MAP3K7 (IntAct/BioGRID) [PMID 32707033]; MAPK6 (IntAct/BioGRID) [PMID 21900206]; MAPRE3 (BioGRID) [PMID 26344197]; MAPT (IntAct) [PMID 32812023, 35063084]; MARCKS (BioGRID) [PMID 24981860]; MATR3 (BioGRID) [PMID 26344197]; MAVS (IntAct) [PMID 32814053]; MAX (BIND) [PMID 12808131]; MBL2 (BioGRID/HPRD) [PMID 8062452]; MCL1 (IntAct) [PMID 21139567]; MCM2 (BioGRID) [PMID 25963833]; MDH2 (BioGRID) [PMID 24981860]; MERTK (IntAct/BioGRID) [PMID 35384245]; MET (IntAct/BioGRID) [PMID 35384245]; METTL14 (IntAct/BioGRID) [PMID 29507755].
CALR interacts with MIF (BioGRID) [PMID 24981860]; MMAB (IntAct) [PMID 32814053]; MMGT1 (BioGRID) [PMID 27342126]; MSN (BioGRID) [PMID 26344197]; MT-CO2 (BioGRID) [PMID 31536960]; MTNR1A (IntAct/BioGRID/HPRD) [PMID 17215244, 26514267, 28298427]; MXRA5 (IntAct/BioGRID) [PMID 30021884]; MYBPHL (IntAct) [PMID 32814053]; MYC (BIND) [PMID 12808131]; MYL12A (BioGRID) [PMID 31536960]; MYLK4 (IntAct/BioGRID) [PMID 32707033]; MYNN (IntAct) [PMID 32814053]; NAA15 (BioGRID) [PMID 35831314]; NAA35 (BioGRID) [PMID 35831314]; NACA2 (BioGRID) [PMID 26344197]; NAGPA (BioGRID) [PMID 33961781]; NAPA (IntAct) [PMID 28877994]; NAPG (IntAct) [PMID 28877994]; NCAPD2 (BioGRID) [PMID 35831314]; NCAPH (BioGRID) [PMID 35831314]; NDUFA4 (BioGRID) [PMID 31536960]; NDUFA9 (BioGRID) [PMID 31536960]; NDUFS2 (BioGRID) [PMID 31536960]; NDUFS3 (BioGRID) [PMID 31536960]; NEDD4 (IntAct/BioGRID) [PMID 24981860].
CALR interacts with NEK6 (IntAct) [PMID 32814053]; NFATC2IP (IntAct) [PMID 32814053]; NIPSNAP1 (BioGRID) [PMID 31536960]; NKX2-1 (BioGRID/HPRD) [PMID 9988700]; NLRP3 (IntAct) [PMID 32814053]; NOG (BioGRID) [PMID 33961781]; NOP56 (BioGRID) [PMID 34079125]; NPM1 (BioGRID) [PMID 35831314]; NR2C2 (BioGRID) [PMID 30463901]; NR3C1 (BioGRID) [PMID 8107808]; NR5A2 (BioGRID) [PMID 26268559]; NSUN2 (BioGRID) [PMID 22863883]; NTM (IntAct/BioGRID) [PMID 26186194, 28514442, 33961781]; NTRK1 (BioGRID) [PMID 25921289]; NXPE1 (IntAct) [PMID 32814053]; OGT (BioGRID) [PMID 32994395]; OTUB1 (IntAct) [PMID 26752685]; P2RY6 (IntAct/BioGRID) [PMID 30833792]; P4HA1 (BioGRID) [PMID 31536960]; P4HB (BioGRID) [PMID 22939629, 26344197]; PABIR3 (IntAct) [PMID 32814053]; PABPC1 (BioGRID) [PMID 35831314]; PABPC3 (IntAct/BioGRID) [PMID 30021884]; PAK2 (IntAct) [PMID 17353931]; PARK7 (BioGRID) [PMID 24981860].
CALR interacts with PARP1 (BioGRID) [PMID 35831314]; PCDH7 (BioGRID) [PMID 36762613]; PCNA (BioGRID) [PMID 26344197]; PDE4B (BioGRID) [PMID 34039624]; PDHA1 (BioGRID) [PMID 31536960]; PDHB (BioGRID) [PMID 31536960]; PDIA2 (IntAct/HPRD) [PMID 8537405, 17055437, 23167757]; PDIA3 (BIND/IntAct/BioGRID/HPRD) [PMID 9545232, 10436013, 10508608, 11823531, 12052826, 12239218 and 5 more]; PDIA4 (BioGRID) [PMID 24981860, 34079125]; PDIA6 (BioGRID) [PMID 24981860]; PEBP1 (BioGRID) [PMID 24981860]; PEX3 (BioGRID) [PMID 34079125]; PFDN5 (BioGRID) [PMID 22863883]; PFN1 (BioGRID) [PMID 24981860]; PGAM1 (BioGRID) [PMID 24981860]; PGK1 (BioGRID) [PMID 24981860]; PHB1 (BioGRID) [PMID 27025967]; PHGDH (IntAct) [PMID 28877994]; PIAS4 (IntAct) [PMID 32814053]; PINK1 (BioGRID) [PMID 31300519]; PLAT (BioGRID/HPRD) [PMID 9359841]; PLEKHA7 (IntAct) [PMID 28877994]; PLOD1 (BioGRID) [PMID 33961781]; PLP1 (BioGRID/HPRD) [PMID 12196561]; POC1A (IntAct) [PMID 32814053].
CALR interacts with PPEF1 (IntAct) [PMID 32814053]; PPIB (IntAct/BioGRID) [PMID 24981860, 30021884]; PPME1 (BioGRID) [PMID 26499835]; PPP1R37 (BioGRID) [PMID 35831314]; PPTC7 (IntAct/BioGRID) [PMID 28330616]; PRAM1 (IntAct) [PMID 32814053]; PRDX3 (BioGRID) [PMID 24981860]; PRF1 (BioGRID/HPRD) [PMID 9671507]; PRKACA (BioGRID) [PMID 22863883]; PRKCSH (BioGRID) [PMID 22939629, 24981860]; PRKCZ (IntAct/BioGRID) [PMID 32707033]; PRKDC (BioGRID) [PMID 35831314]; PRKN (BioGRID) [PMID 24244333, 35256949, 35509820]; PRNP (IntAct/BioGRID) [PMID 29791485]; PSAT1 (IntAct) [PMID 32814053]; PSMA3 (BioGRID) [PMID 22079093]; PSMA6 (BioGRID) [PMID 35831314]; PSMC4 (IntAct) [PMID 32814053]; PSMD2 (IntAct) [PMID 32814053]; PTCD3 (BioGRID) [PMID 35831314]; PTGES3 (BioGRID) [PMID 26344197]; PTGES3L-AARSD1 (BioGRID) [PMID 22863883]; PTMA (BioGRID) [PMID 24981860]; PTMS (BioGRID) [PMID 24981860]; PTPN11 (BioGRID) [PMID 19299420].
CALR interacts with PTPN22 (BioGRID) [PMID 27432908]; PTPN23 (IntAct/BioGRID) [PMID 28330616]; PTPRH (BioGRID) [PMID 28675297]; PTPRN (IntAct/BioGRID) [PMID 27880917]; PTPRO (BioGRID) [PMID 27432908, 28675297]; PTPRU (BioGRID) [PMID 28675297]; PXMP2 (BioGRID) [PMID 34079125]; PYGO1 (IntAct) [PMID 32814053]; RAB31 (IntAct) [PMID 32814053]; RAB3C (IntAct) [PMID 32814053]; RABEPK (BioGRID) [PMID 8666824]; RANGAP1 (BioGRID) [PMID 35831314]; RAP1B (IntAct) [PMID 32814053]; RARA (BioGRID) [PMID 35831314]; RASSF2 (IntAct) [PMID 32814053]; RBM17 (IntAct) [PMID 32814053]; RBM5 (IntAct) [PMID 32814053]; RCN1 (BioGRID) [PMID 26344197]; RDX (IntAct/BioGRID) [PMID 26344197, 30021884]; RIPK4 (IntAct/BioGRID) [PMID 32707033]; RNF2 (BioGRID) [PMID 24457600]; RNF26 (BioGRID) [PMID 36224200]; RNF4 (BioGRID) [PMID 29180619]; RNY1 (BioGRID) [PMID 8666824]; RNY3 (BioGRID) [PMID 8666824].
CALR interacts with RNY4 (BioGRID) [PMID 8666824]; RPA1 (BioGRID) [PMID 22863883]; RPA3 (BioGRID) [PMID 22863883]; RPN1 (IntAct) [PMID 28877994]; RPRD1B (IntAct/BioGRID) [PMID 24981860, 28877994]; RPS3 (BioGRID) [PMID 35831314]; RPSA (IntAct) [PMID 28877994]; RRBP1 (IntAct) [PMID 28877994]; RSPRY1 (IntAct) [PMID 28877994]; SAFB (IntAct) [PMID 28877994]; SCARF1 (HPRD) [PMID 15371419]; SDC3 (BioGRID) [PMID 28675297]; SDC4 (IntAct) [PMID 28877994]; SEC13 (IntAct) [PMID 28877994]; SEC23A (IntAct) [PMID 28877994]; SEC23B (IntAct) [PMID 28877994]; SEC24C (IntAct) [PMID 28877994]; SEC61B (BioGRID) [PMID 34079125]; SEH1L (IntAct) [PMID 28877994]; SEMA7A (IntAct) [PMID 28877994]; SEPHS1 (IntAct) [PMID 28877994]; SEPTIN2 (IntAct) [PMID 28877994]; SEPTIN7 (IntAct) [PMID 28877994]; SERPINH1 (IntAct/BioGRID) [PMID 28877994, 30021884]; SET (IntAct) [PMID 28877994].
CALR interacts with SETD1A (IntAct) [PMID 28877994]; SF1 (IntAct) [PMID 28877994]; SF3A3 (BioGRID) [PMID 35831314]; SFPQ (IntAct) [PMID 28877994]; SFRP4 (IntAct/BioGRID) [PMID 28514442, 33961781]; SGF29 (IntAct) [PMID 28877994]; SGTA (IntAct) [PMID 28877994]; SGTB (IntAct/BioGRID) [PMID 32296183]; SH3GL1 (IntAct/BioGRID) [PMID 22863883, 28877994]; SH3GLB1 (BioGRID) [PMID 22863883]; SH3KBP1 (IntAct) [PMID 28877994]; SHKBP1 (IntAct) [PMID 28877994]; SIPA1L3 (IntAct) [PMID 28877994]; SIRPA (BioGRID) [PMID 19299420]; SIRT7 (BioGRID) [PMID 22586326]; SLBP (IntAct) [PMID 28877994]; SLC25A11 (IntAct) [PMID 32814053]; SLC27A2 (BioGRID) [PMID 10198260]; SLC2A1 (DIP/BioGRID/HPRD) [PMID 8662691]; SLC6A4 (BioGRID/HPRD) [PMID 10364189]; SLCO1A2 (BioGRID) [PMID 33961781]; SMARCB1 (IntAct/BioGRID) [PMID 21900206, 30108113]; SMN1 (IntAct) [PMID 28877994]; SMN2 (IntAct) [PMID 28877994]; SMTN (IntAct) [PMID 28877994].
CALR interacts with SNRNP70 (IntAct) [PMID 28877994]; SNW1 (IntAct) [PMID 28877994]; SNX9 (IntAct) [PMID 28877994]; SOD1 (BioGRID) [PMID 24981860]; SORBS1 (IntAct) [PMID 28877994]; SORBS2 (IntAct) [PMID 28877994]; SOX2 (IntAct/BioGRID) [PMID 23667531]; SP6 (IntAct) [PMID 32814053]; SPATA17 (IntAct) [PMID 32814053]; SPINT1 (IntAct) [PMID 28877994]; SPRED2 (IntAct) [PMID 32814053]; SPTAN1 (IntAct) [PMID 28877994]; SPTBN1 (IntAct) [PMID 28877994]; SQSTM1 (IntAct/BioGRID) [PMID 28877994, 31375263]; SRC (IntAct) [PMID 28877994]; SRRM2 (IntAct) [PMID 28877994]; SRRT (IntAct) [PMID 28877994]; SSB (BioGRID) [PMID 35831314]; SSR1 (IntAct) [PMID 28877994]; SSRP1 (BioGRID) [PMID 35831314]; STMN1 (BioGRID) [PMID 24981860]; STOML2 (IntAct) [PMID 28877994]; STON2 (IntAct) [PMID 28877994]; SUMO2 (BioGRID) [PMID 24981860]; SUPT16H (BioGRID) [PMID 35831314].
CALR interacts with SUZ12 (BioGRID) [PMID 24457600]; SYNE3 (BioGRID) [PMID 34079125]; TAF1 (BIND) [PMID 12808131]; TAF1B (IntAct/BioGRID) [PMID 32296183]; TAFAZZIN (IntAct) [PMID 32814053]; TAP1 (IntAct/BioGRID/HPRD) [PMID 10508608, 11823531, 17055437]; TAP2 (HPRD) [PMID 10508608, 17055437]; TAPBP (IntAct/BioGRID/HPRD) [PMID 8769474, 9545232, 10508608, 11823531, 17055437, 30021884]; TCTN1 (IntAct/BioGRID) [PMID 26638075]; TCTN2 (IntAct/BioGRID) [PMID 27173435]; TCTN3 (IntAct/BioGRID) [PMID 26638075]; TDO2 (IntAct) [PMID 32814053]; TF (BioGRID/HPRD) [PMID 9312001]; TGOLN2 (BioGRID) [PMID 35696571]; THAP7 (IntAct) [PMID 32814053]; THBS1 (HPRD) [PMID 12147682]; THBS3 (IntAct) [PMID 32814053]; THG1L (BioGRID) [PMID 22863883]; TKT (BioGRID) [PMID 24981860, 26344197]; TMEM106B (BioGRID) [PMID 33545068]; TMEM25 (BioGRID) [PMID 33961781]; TMPRSS11B (BioGRID) [PMID 34709727]; TMPRSS2 (BioGRID) [PMID 34709727]; TMX3 (IntAct) [PMID 32814053]; TNFRSF10D (IntAct) [PMID 17353931].
CALR interacts with TNMD (IntAct) [PMID 32814053]; TOMM22 (BioGRID) [PMID 31536960]; TOMM40 (BioGRID) [PMID 31536960]; TOMM70 (BioGRID) [PMID 31536960]; TPD52L2 (BioGRID) [PMID 22863883]; TPGS2 (IntAct) [PMID 32814053]; TPI1 (BioGRID) [PMID 24981860]; TPM2 (IntAct/BioGRID) [PMID 30021884]; TPM3 (BioGRID) [PMID 24981860]; TPT1 (BioGRID) [PMID 26344197]; TPX2 (IntAct) [PMID 32814053]; TRAF6 (IntAct) [PMID 17353931]; TRIM21 (BioGRID) [PMID 8666824]; TRIM24 (IntAct/BioGRID) [PMID 24981860]; TRIM25 (IntAct/BioGRID) [PMID 22810585, 29117863]; TRIM67 (BioGRID) [PMID 36215168]; TRNAU1AP (IntAct) [PMID 32814053]; TSHR (BIND/BioGRID/HPRD) [PMID 12383251]; TUBB (IntAct) [PMID 32814053]; U2AF1 (IntAct) [PMID 32814053]; U2AF2 (BioGRID) [PMID 26641092]; UBE2M (BioGRID) [PMID 28581483]; UBE3A (BioGRID) [PMID 26506232]; UBE3C (BioGRID) [PMID 30503554]; UPF2 (BioGRID) [PMID 15231747].
CALR interacts with UQCRC2 (BioGRID) [PMID 31536960]; USP12 (IntAct) [PMID 32814053]; VAPA (BioGRID) [PMID 34079125]; VCP (BioGRID) [PMID 26344197]; VDAC3 (BioGRID) [PMID 31536960]; VIRMA (BioGRID) [PMID 29507755]; VTCN1 (BioGRID) [PMID 32938586]; VWF (BioGRID/HPRD) [PMID 10887119]; WDR1 (BioGRID) [PMID 26344197]; WNT7A (IntAct/BioGRID) [PMID 28514442, 33961781]; YBX3 (BioGRID) [PMID 35831314]; YWHAE (BioGRID) [PMID 26344197]; YWHAZ (IntAct) [PMID 15161933]; ZHX1-C8orf76 (IntAct) [PMID 32814053]; ZNF180 (IntAct/BioGRID) [PMID 30021884]; ZRANB1 (BioGRID) [PMID 35944360].
CALR is in a complex with CALM1 (CORUM) [PMID 16522924]; CALM2 (CORUM) [PMID 16522924]; CALM3 (CORUM) [PMID 16522924]; DHX30 (CORUM) [PMID 16522924]; EIF3L (CORUM) [PMID 16522924]; H2AX (CORUM) [PMID 16522924]; H2BC14 (CORUM) [PMID 16522924]; H2BC26 (CORUM) [PMID 16522924]; H2BC3 (CORUM) [PMID 16522924]; H4C1 (CORUM) [PMID 16522924]; H4C11 (CORUM) [PMID 16522924]; H4C12 (CORUM) [PMID 16522924]; H4C13 (CORUM) [PMID 16522924]; H4C14 (CORUM) [PMID 16522924]; H4C15 (CORUM) [PMID 16522924]; H4C16 (CORUM) [PMID 16522924]; H4C2 (CORUM) [PMID 16522924]; H4C3 (CORUM) [PMID 16522924]; H4C4 (CORUM) [PMID 16522924]; H4C5 (CORUM) [PMID 16522924]; H4C6 (CORUM) [PMID 16522924]; H4C8 (CORUM) [PMID 16522924]; H4C9 (CORUM) [PMID 16522924]; HNRNPR (CORUM) [PMID 16522924]; HSPA5 (CORUM) [PMID 16522924].
CALR is in a complex with NPM1 (CORUM) [PMID 16522924]; PABPC1 (CORUM) [PMID 16522924]; PARP1 (CORUM) [PMID 16522924]; PTCD3 (CORUM) [PMID 16522924]; SSB (CORUM) [PMID 16522924]; SSRP1 (CORUM) [PMID 16522924]; SUPT16H (CORUM) [PMID 16522924]; YBX3 (CORUM) [PMID 16522924].